Organism: Mus musculus (genes given as human orthologs)
Source: Harmonizome dataset Allen Brain Atlas Adult Mouse Brain Tissue Gene Expression Profiles
Set type: tissue
Association: gene-tissue associations by differential expression of gene across tissues
Measurement: gene expression by in situ hybridization

High expression (154):
ZNF726, SPDEF, ADRA2B, LAPTM5, ZBBX, INAVA, RWDD3, SREK1, SLCO4C1, RLN1, DDX4, PDS5A, ODAD2, BZW1, IL10, FFAR3, OR2B11, BTBD16, CHRNA3, AGXT2, PPIE, TNF, MYO1H, CYP7B1, NUDT13,
SPP2, TBC1D22A, COLEC10, RASL10A, SF3A3, RFX6, GMNC, CHORDC1, TTC27, CFAP141, FXYD3, PABPC5, CTSA, EHD1, EZH1, GPR151, MARCHF11, VWA3B, NPR2, MED17, LY6D, NDUFS3, PSD4, BCL7A, PKIB,
CLVS2, RETSAT, PAX3, TDO2, NELL1, PPP1R11, MAP3K14, LCT, TDP1, MIB2, SYS1, SP1, DSG4, CDC23, CA3, NSF, KRTDAP, REEP2, CCBE1, RXRG, DNAH6, SLC66A2, SARS2, DDX31, CDH19,
CIITA, GTSF1, KNTC1, TTN, TAB2, RCC2, ABCC4, POPDC2, PDE6C, DGKA, C1QL2, BLTP2, CERS6, PCGF5, ENKUR, RAB28, KIF27, TTPA, CDHR4, LEFTY2, GPBP1, PRC1, SUPV3L1, ZNF606, SIN3B,
MPI, NGRN, GBP6, CXCL6, RPL27A, KLHL22, NPRL3, TRPM1, SPINK1, TTLL6, NCAPD3, INSL6, SLC51B, GID4, SPO11, CAVIN4, USH2A, TTC29, IKZF4, MCM6, MCOLN1, SEC24D, CARMIL1, GNRHR, GRIN2D,
HTR4, TNFAIP6, NSUN7, WIPI1, DALRD3, RASSF1, PROX1, EIF3H, SENP2, U2SURP, CRLF1, ARMC3, MTCH1, IGBP1, TAF4B, GON4L, PROS1, DDX41, EEF2KMT, AMTN, CDC40, SLC4A7, INVS, RBPMS, DRC9,
CLP1, METTL15, SYK, TM4SF1

Low expression (153):
ZSWIM3, ALPK2, SENP1, FGF6, DMP1, FAM76B, AKR1C3, NME8, ZCCHC4, NRAS, TRMT10A, PKP3, GCNT1, EPX, FRG1, MTHFD1L, SCAMP4, S1PR4, TIMD4, NRTN, SLC45A2, GMDS, DEPP1, UGT2B17, IL17F,
NSMCE1, C1orf74, TADA2A, ZBP1, RCC1L, EMCN, PON3, NUAK1, ZDHHC13, HTR3A, ADH1C, L3HYPDH, EXOSC6, SRPX, MMP11, ABHD2, TAP2, SLC44A3, APOBEC4, KIF12, COX4I2, DIO3, POLD2, OR11L1, H2BC10,
HAPSTR1, UNC119B, STX19, CCRL2, UBA7, PLA2G2C, MUC13, GNA14, GNG13, CYTIP, RMDN3, SP7, CHRNA1, DNASE2, P2RX3, NBEAL2, OR5A1, FKBP11, AOC3, BCHE, BPIFA2, CCDC54, EPB41L5, TFF3, EPS8L3,
LARS2, TEX22, SDF2L1, NUF2, IPMK, MMP3, ART3, SKAP1, SERPINA5, RAB2B, PEX11G, MCM9, FOSL2, ZNF208, LAMA3, MCRS1, TMEM117, NR2F2, CLCC1, TLR8, CREB3L3, TOR4A, SP8, TEX12, LMX1B,
DHH, HSPB2, STXBP2, HTR3B, HOXB8, CASK, CHRM4, TAS2R13, DET1, HSD17B14, ITIH1, MS4A6A, RLIM, RHEBL1, NIPSNAP3A, FOXA3, FOXD3, NFIL3, CEP152, SPMIP9, PCSK9, TRARG1, C17orf67, SLC35F6, VSIG1,
CNTD1, RBAK, CREB3L2, NIBAN1, MUCL3, ABCC6, SHC4, FEZF1, NPHS2, MNX1, INSRR, TAS2R42, BIRC5, SYNGR4, CENPN, MYBPC2, FAM149B1, GAREM2, BRPF3, NOG, SLC25A31, CCN4, ZBTB22, SLC2A10, PLBD1,
RBM44, GLMP, CREB1

Gene set: juxtacommissural pretectal domain
